Organism: Bos taurus
Source: Gene Ontology annotations
Aspect: biological process
Evidence codes: IEA electronic annotation

Genes annotated directly (1):
- GLB1 (galactosidase beta 1): involved in, IEA

GO term: keratan sulfate proteoglycan catabolic process
The chemical reactions and pathways resulting in the breakdown of keratan sulfate proteoglycans, which consist of a core protein linked to a keratan sulfate glycosaminoglycan. The keratan sulfate chain is composed of the repeating disaccharide unit beta-(1,4)-N-acetyl-D-glucosamine-beta-(1,3)-galactose, both of which can be sulfated.
Identifier: GO:0042340
Synonyms: keratan sulfate breakdown; keratan sulfate catabolism; keratan sulfate degradation; keratan sulphate catabolic process; keratan sulphate catabolism
Parent terms: is a proteoglycan catabolic process; is a keratan sulfate proteoglycan metabolic process
